GO term: RNA polymerase I core promoter sequence-specific DNA binding
Species: Drosophila melanogaster
Database: Gene Ontology annotations
Description: Binding to a regulatory region composed of the transcription start site and binding sites for transcription factors of the RNA polymerase I transcription machinery. This site is often referred to as the CORE element. In mammalian cells, the CORE element functions in conjunction with the Upstream Control Element (UCE), while in fungi, protozoa, and plants, the CORE element functions without a UCE.
Identifier: GO:0001164
Synonyms: RNA polymerase I CORE element sequence-specific DNA binding
Parent terms: is a core promoter sequence-specific DNA binding; is a RNA polymerase I transcription regulatory region sequence-specific DNA binding
Aspect: molecular function
Evidence codes: IBA biological aspect of ancestor; IEA electronic annotation; ISS sequence or structural similarity

Genes annotated directly (1):
- TAF1B (TATA box-binding protein-associated factor RNA polymerase I subunit B): enables, IEA; ISS; IBA
